# DMD

Organism: Homo sapiens
Source: miEAA, NPInter mature

microRNAs (62):
hsa-miR-101-3p hsa-miR-124-3p hsa-miR-1252-5p hsa-miR-127-3p hsa-miR-1278 hsa-miR-129-2-3p hsa-miR-142-3p hsa-miR-153-3p hsa-miR-186-3p hsa-miR-1910-5p hsa-miR-1913 hsa-miR-203a-3p hsa-miR-2053 hsa-miR-20b-3p hsa-miR-2116-3p hsa-miR-224-3p hsa-miR-27a-3p hsa-miR-27b-3p hsa-miR-300 hsa-miR-302a-3p hsa-miR-302f hsa-miR-31-3p hsa-miR-3133 hsa-miR-3148 hsa-miR-324-3p
hsa-miR-338-3p hsa-miR-340-3p hsa-miR-361-3p hsa-miR-369-3p hsa-miR-374a-3p hsa-miR-374b-3p hsa-miR-374c-5p hsa-miR-376a-3p hsa-miR-376b-3p hsa-miR-376c-3p hsa-miR-381-3p hsa-miR-410-3p hsa-miR-4274 hsa-miR-4279 hsa-miR-4302 hsa-miR-4305 hsa-miR-448 hsa-miR-466 hsa-miR-493-3p hsa-miR-495-3p hsa-miR-506-3p hsa-miR-510-5p hsa-miR-512-3p hsa-miR-522-3p hsa-miR-526b-3p
hsa-miR-545-3p hsa-miR-557 hsa-miR-5688 hsa-miR-596 hsa-miR-625-3p hsa-miR-633 hsa-miR-649 hsa-miR-655-3p hsa-miR-6835-3p hsa-miR-770-5p hsa-miR-873-5p hsa-miR-9-3p
